# PID_ERBB_NETWORK_PATHWAY

Organism: Rattus norvegicus
Source: MSigDB C2, Enrichment Map gene sets
Note: members projected from human orthologs

Genes (15):
- Nrg3 (neuregulin 3)
- Egf (epidermal growth factor)
- Hbegf (heparin-binding EGF-like growth factor)
- Areg (amphiregulin)
- Egfr (epidermal growth factor receptor)
- Hsp90aa1 (heat shock protein 90 alpha family class A member 1)
- Nrg2 (neuregulin 2)
- Tgfa (transforming growth factor alpha)
- Nrg1 (neuregulin 1)
- Ereg (epiregulin)
- Btc (betacellulin)
- Erbb3 (erb-b2 receptor tyrosine kinase 3)
- Erbb4 (erb-b2 receptor tyrosine kinase 4)
- Nrg4 (neuregulin 4)
- Erbb2 (erb-b2 receptor tyrosine kinase 2)
